regulation of flagellated sperm motility
Xenopus tropicalis, Gene Ontology annotations

Any process that modulates the frequency, rate or extent of flagellated sperm motility.

Identifier: GO:1901317
Parent terms: is a regulation of cilium movement involved in cell motility; is a regulation of reproductive process
Regulates: regulates flagellated sperm motility
Child terms with annotated genes: positive regulation of flagellated sperm motility (3)
Aspect: biological process
Evidence codes: IBA biological aspect of ancestor

Genes annotated directly (1):
- cfap206 (cilia and flagella associated protein 206): involved in, IBA

Further genes annotated to more specific terms (3):
tacr1 cfap69 tacr3
